Organism: Homo sapiens
Source: Enrichr library GWAS Catalog 2025
Set type: genes mapped to variants associated with a trait
Resource: https://www.ebi.ac.uk/gwas

Genes (54):
- ADAMTS18 (ADAM metallopeptidase with thrombospondin type 1 motif 18)
- AKR7A2 (aldo-keto reductase family 7 member A2)
- AKR7A3 (aldo-keto reductase family 7 member A3)
- AKR7L (aldo-keto reductase family 7 like (gene/pseudogene))
- AP2B1 (adaptor related protein complex 2 subunit beta 1)
- APOC1 (apolipoprotein C1)
- APOC2 (apolipoprotein C2)
- APOC4 (apolipoprotein C4)
- APOE (apolipoprotein E)
- BCAM (basal cell adhesion molecule (Lutheran blood group))
- BRIP1 (BRCA1 interacting DNA helicase 1)
- CAPZB (capping actin protein of muscle Z-line subunit beta)
- CDCP1 (CUB domain containing protein 1)
- CENPV (centromere protein V)
- CLIC5 (CLIC family member 5)
- CLPTM1 (CLPTM1 regulator of GABA type A receptor forward trafficking)
- EMC1 (ER membrane protein complex subunit 1)
- EMP2 (epithelial membrane protein 2)
- ENPP4 (ectonucleotide pyrophosphatase/phosphodiesterase 4)
- FILIP1 (filamin A interacting protein 1)
- GAS2L2 (growth arrest specific 2 like 2)
- GPR65 (G protein-coupled receptor 65)
- GRIN2B (glutamate ionotropic receptor NMDA type subunit 2B)
- KCNK10 (potassium two pore domain channel subfamily K member 10)
- LKAAEAR1 (LKAAEAR motif containing 1)
- LRRC75A (leucine rich repeat containing 75A)
- LRRIQ3 (leucine rich repeats and IQ motif containing 3)
- MDGA2 (MAM domain containing glycosylphosphatidylinositol anchor 2)
- MMP28 (matrix metallopeptidase 28)
- MRTO4 (MRT4 homolog, ribosome maturation factor)
- MYT1 (myelin transcription factor 1)
- NACA2 (nascent polypeptide associated complex subunit alpha 2)
- NPBWR2 (neuropeptides B and W receptor 2)
- NUBP1 (NUBP iron-sulfur cluster assembly factor 1, cytosolic)
- NUDT7 (nudix hydrolase 7)
- OPRL1 (opioid related nociceptin receptor 1)
- PIGL (phosphatidylinositol glycan anchor biosynthesis class L)
- PRPF6 (pre-mRNA processing factor 6)
- RASL10B (RAS like family 10 member B)
- RELB (RELB proto-oncogene, NF-kB subunit)
- RGS19 (regulator of G protein signaling 19)
- RUNX2 (RUNX family transcription factor 2)
- SAMD10 (sterile alpha motif domain containing 10)
- SLC66A1 (solute carrier family 66 member 1)
- SOX18 (SRY-box transcription factor 18)
- SPATA7 (spermatogenesis associated 7)
- SYCE1L (synaptonemal complex central element protein 1 like)
- TCEA2 (transcription elongation factor A2)
- TEKT5 (tektin 5)
- TMEM158 (transmembrane protein 158)
- TRPV2 (transient receptor potential cation channel subfamily V member 2)
- TXNL1 (thioredoxin like 1)
- UBB (ubiquitin B)
- UBR4 (ubiquitin protein ligase E3 component n-recognin 4)

Gene list: CEREBROSPINAL AB1-42 LEVELS IN NORMAL COGNITION
